microRNA set: HAS2
Species: Homo sapiens
Database: miEAA, NPInter mature

microRNAs (37):
- hsa-miR-1207-3p
- hsa-miR-1285-3p
- hsa-miR-1286
- hsa-miR-1290
- hsa-miR-130a-3p
- hsa-miR-130b-3p
- hsa-miR-196a-3p
- hsa-miR-196b-3p
- hsa-miR-23a-3p
- hsa-miR-23b-3p
- hsa-miR-23c
- hsa-miR-26a-1-3p
- hsa-miR-26a-2-3p
- hsa-miR-30a-3p
- hsa-miR-30d-3p
- hsa-miR-30e-3p
- hsa-miR-3132
- hsa-miR-3147
- hsa-miR-331-3p
- hsa-miR-340-3p
- hsa-miR-379-3p
- hsa-miR-412-3p
- hsa-miR-4282
- hsa-miR-486-3p
- hsa-miR-494-3p
- hsa-miR-513a-3p
- hsa-miR-539-5p
- hsa-miR-541-3p
- hsa-miR-548l
- hsa-miR-548m
- hsa-miR-568
- hsa-miR-590-3p
- hsa-miR-612
- hsa-miR-630
- hsa-miR-635
- hsa-miR-940
- hsa-miR-98-5p
